Organism: Mus musculus
Source: miEAA, miRTarBase mature

microRNAs (18):
- mmu-miR-674-5p
- mmu-miR-467f
- mmu-miR-202-5p
- mmu-miR-466f-3p
- mmu-miR-3473d
- mmu-miR-3961
- mmu-miR-362-3p
- mmu-miR-466i-3p
- mmu-miR-151-5p
- mmu-miR-669f-3p
- mmu-miR-126a-5p
- mmu-miR-329-3p
- mmu-miR-384-3p
- mmu-miR-344f-3p
- mmu-miR-3473c
- mmu-miR-21a-5p
- mmu-miR-505-5p
- mmu-miR-590-5p

microRNA set: Gon7
